Organism: Homo sapiens
Source: Enrichr library DepMap CRISPR GeneDependency CellLines 2023
Set type: genes whose CRISPR knockout reduces the fitness of a cancer cell line
Resource: https://depmap.org/

Genes (437):
REV3L, MAEA, CUL4A, PGAP6, WDR26, VPS16, VPS26A, SSBP3, UFL1, CDK5RAP3, LENG1, PRADC1, SETD5, PLEKHN1, MAP2K1, TRAF7, ATP23, HSF1, SDHB, ZNHIT1, TAOK3, PITPNM2, HEATR3, UFC1, GATAD2A,
TPRKB, PRRC2C, NME2, PPA2, C1QTNF4, TRMT61A, PFAS, HIKESHI, UBE2H, AP3B1, TCF7L2, EFR3A, COMMD5, TEPSIN, RHOC, PPIH, DPY30, VTI1B, PRKRIP1, ANAPC7, BRWD1, HEMK2, C3orf38, STT3A, RBM27,
ZMYND8, AQP12B, KRTAP5-3, CRAMP1, ARMC5, AP3D1, SLC20A1, ARPP19, CEP68, MXRA7, TAF5L, AARS2, PPP6R3, TRIR, EHMT2, KRAS, PTOV1, GOLGA6L6, HMGN1, COIL, OR4C46, IFITM2, ARHGEF35, RABIF, MRE11,
FPGS, PRRC2A, IRS2, VPS36, STAG1, PRAMEF20, RABAC1, XPNPEP3, LGALS9B, DNAJB12, RAB10, PGM3, RANBP3, ANKRD17, MRPL19, KMT2B, STAMBP, BCAR1, RAB11A, ZDHHC18, TRNAU1AP, ZWILCH, YEATS2, NFYA, CYB5R4,
GZMH, GMNN, DMKN, SLC2A1, MRPL16, WHAMM, MRGPRE, CARM1, CHTF8, EIF4H, CAD, H2BC3, ATXN10, PPM1D, TEN1, MIX23, PSME1, TUBB4B, ATP6V0E1, TTC7A, RPRD2, FOXO3B, APBA2, PPP4R3A, HADHA,
MSL1, BCS1L, SH3YL1, ALG10B, BMPR1A, MAP3K2, FKBP1A, EIF4EBP1, TACC3, MRPL58, SUGP2, DPH2, RGP1, ZNF430, GTF3C6, SLC7A1, H2AC7, ANKRD11, TRIP13, DDA1, SINHCAF, CAMKK2, ZNF687, FARS2, GOLGA6B,
NSMCE4A, DET1, PSTPIP1, BCL9L, FAAP20, MAPRE1, GSDMA, ASCC3, JUNB, BMF, POM121, RAB6A, CTDNEP1, GRK2, PTTG1, ZBTB39, CTRB2, USP17L10, LCMT1, ARID2, MED15, HSD17B10, TOX4, KAT2A, WARS2,
CTC1, COG7, MRPS35, ANKRD49, HNF1A, LIAS, COX4I1, RILPL2, ASPM, OR10A4, SACK1D, PRDM10, HNRNPA1L2, NT5C3B, EPOP, PTBP1, SNRNP48, ZNF479, DRAP1, ARL8B, KDM8, CSDE1, LRRC37A2, PFDN4, SRRD,
BLOC1S3, TFAP4, RELA, GLUL, UBE2Z, MDM4, IL31, MRPL11, CDK6, NDUFA6, CROCC, MT2A, SFTA2, INHBE, PRAMEF18, NSMCE1, QRSL1, MBD2, MED23, NXT1, AQP6, SPINT1, ENSA, STX4, LCE1B,
MRPL14, RNF181, SUZ12, KRT71, OR10C1, COX6C, KATNB1, RHOF, VPS54, CA5A, SAMD14, SIVA1, PCNX3, PDCD6IP, KRTAP5-1, CNOT2, CYC1, DPH1, RAB7A, SLC4A5, DAXX, EXOC8, ACTR5, SLC7A5, DNAJB6,
MYBL2, BRMS1, UBR5, SEMA3F, BNIP3, IMPDH2, NFE2L3, IDH3A, MYL4, IREB2, HSPA14, KLF5, ATP5MC2, MEAF6, C2CD4D, DHODH, RAB35, UMPS, LSM12, NR2C2AP, EGFR, CTBP2, RHPN1, MTRFR, RNF123,
NOS1AP, COASY, MAP1LC3B2, DUSP22, TAF13, MBTD1, TMEM230, IBA57, ADSS2, PIGH, SAP130, ZBTB7A, ZNF468, PTCD1, BRAP, NHLH2, DNLZ, PDCD5, HOXC13, OST4, MED7, LGALS9, NUDT16L1, CCDC12, FLII,
RTTN, TADA2B, CKS2, SLC39A10, CAND1, VPS52, PLEKHM1, KIFBP, HDAC8, FERMT1, FOXA1, UQCR10, UQCRQ, CNOT7, ZNF91, OR1E2, SPECC1L, SLC25A41, P2RX4, HMMR, RSRC2, BIRC6, PPP6R2, WDR44, B3GNT4,
ABHD17A, MT1G, SEPTIN14, EIF5AL1, LSM14A, ERBB2, PRCC, GSC2, KRTAP4-3, NDUFB8, GUCA2A, DLST, NDUFS2, COCH, COX6B1, SDHAF2, MED24, TSC2, TSC1, C2orf78, USP1, TAF6L, CYS1, NDUFA3, EARS2,
MARCHF9, WDR48, PIAS1, CEP55, AIFM2, CCDC74B, BAMBI, ILK, FIS1, BLTP2, TWNK, MATR3, UBE2G1, CAB39, TSEN34, TADA1, PSMD9, FRAT2, ICE2, CTNNB1, GLMN, THRSP, TPM2, NDUFA13, KNTC1,
FBXL6, LIG1, THOC6, AMY2A, KRTAP10-1, FUT5, C1D, ENO1, DSTN, CDK13, SMAD6, DSCC1, ZFP41, ATP2B1, MDM2, HCAR1, COXFA4, ATIC, DLGAP5, COX5B, YAP1, PDCD6, FOXD4L5, KIAA1143, SLC3A2,
IL17D, PMM2, ALDOC, ADAMTSL4, LENG8, BARD1, GART, KRT33A, RAF1, CLK2, YTHDF2, FRG2B, POTEH, NDUFV1, SRRM4, RSAD1, COP1, CEP43, STRIP1, COL1A1, PHF12, KIF14, CIT, TSPAN31, KRTAP10-9,
BRD2, TUBD1, TP53I13, UTP14A, ABCB9, MCMBP, NISCH, SDHA, GAGE12H, TBL1XR1, TSC22D2, ARHGEF5

Set: GSU
